# Leydig cell tumor

Organism: Danio rerio
Source: Alliance of Genome Resources disease annotations
Evidence codes: IEA electronic annotation

A sex cord-gonadal stromal tumor that secretes testosterone characterized by excessive proliferation of Leydig cells located in ovary or testicle.

Associated genes (11):
- cga (glycoprotein hormones, alpha polypeptide): marker via orthology, IEA based on CGA (Hsa)
- esr1 (estrogen receptor 1): marker via orthology, IEA based on ESR1 (Hsa)
- flt1 (fms related receptor tyrosine kinase 1): marker via orthology, IEA based on FLT1 (Hsa)
- lhcgr (luteinizing hormone/choriogonadotropin receptor): implicated via orthology, IEA based on LHCGR (Hsa)
- pdgfaa (platelet-derived growth factor alpha polypeptide a): marker via orthology, IEA based on PDGFA (Hsa)
- pdgfab (platelet-derived growth factor alpha polypeptide b): marker via orthology, IEA based on PDGFA (Hsa)
- pdgfba (platelet derived growth factor subunit Ba): marker via orthology, IEA based on PDGFB (Hsa)
- pdgfbb (platelet derived growth factor subunit Bb): marker via orthology, IEA based on PDGFB (Hsa)
- pdgfra (platelet-derived growth factor receptor, alpha polypeptide): marker via orthology, IEA based on PDGFRA (Hsa)
- pdgfrb (platelet-derived growth factor receptor, beta polypeptide): marker via orthology, IEA based on PDGFRB (Hsa)
- prmt5 (protein arginine methyltransferase 5): marker via orthology, IEA based on PRMT5 (Hsa)

Identifier: DOID:2696
Synonyms: interstitial cell tumor; interstitial cell tumors; Leydig cell neoplasm
Parent terms: is a sex cord-gonadal stromal tumor
